# episodic ataxia

Organism: Homo sapiens
Source: Enrichr library OMIM Expanded
Set type: genes associated with a disease
Resource: http://www.omim.org/downloads

Genes (83):
- STAT3 (signal transducer and activator of transcription 3)
- OPRD1 (opioid receptor delta 1)
- HNF1A (HNF1 homeobox A)
- ADCY1 (adenylate cyclase 1)
- NFKB1 (nuclear factor kappa B subunit 1)
- AKAP13 (A-kinase anchoring protein 13)
- CAV3 (caveolin 3)
- TFAP2A (transcription factor AP-2 alpha)
- GIPC1 (GIPC PDZ domain containing family member 1)
- CEBPA (CCAAT enhancer binding protein alpha)
- LHCGR (luteinizing hormone/choriogonadotropin receptor)
- PTK2 (protein tyrosine kinase 2)
- CDX2 (caudal type homeobox 2)
- PTPRK (protein tyrosine phosphatase receptor type K)
- CRHR1 (corticotropin releasing hormone receptor 1)
- PRKACA (protein kinase cAMP-activated catalytic subunit alpha)
- HMGA2 (high mobility group AT-hook 2)
- CACNB4 (calcium voltage-gated channel auxiliary subunit beta 4)
- HSP90AA1 (heat shock protein 90 alpha family class A member 1)
- BUB1 (BUB1 mitotic checkpoint serine/threonine kinase)
- PLAG1 (PLAG1 zinc finger)
- CXCR2 (C-X-C motif chemokine receptor 2)
- EA3 (Episodic ataxia, type 3)
- EA7 (Episodic ataxia, type 7)
- CSNK2A2 (casein kinase 2 alpha 2)
- GNAI2 (G protein subunit alpha i2)
- VIPR1 (vasoactive intestinal peptide receptor 1)
- TSHB (thyroid stimulating hormone subunit beta)
- THRA (thyroid hormone receptor alpha)
- PTGIR (prostaglandin I2 receptor)
- KPNA2 (karyopherin subunit alpha 2)
- PTPN13 (protein tyrosine phosphatase non-receptor type 13)
- PIK3R1 (phosphoinositide-3-kinase regulatory subunit 1)
- PPARA (peroxisome proliferator activated receptor alpha)
- CTNNB1 (catenin beta 1)
- DRD2 (dopamine receptor D2)
- APC (APC regulator of Wnt signaling pathway)
- ADRB2 (adrenoceptor beta 2)
- CTBP1 (C-terminal binding protein 1)
- CGA (glycoprotein hormones, alpha polypeptide)
- ADCY5 (adenylate cyclase 5)
- HNF1B (HNF1 homeobox B)
- PTPRU (protein tyrosine phosphatase receptor type U)
- POU2F1 (POU class 2 homeobox 1)
- ADORA2A (adenosine A2a receptor)
- JAK2 (Janus kinase 2)
- CCND1 (cyclin D1)
- AIP (AHR interacting HSP90 co-chaperone)
- FUS (FUS DNA/RNA binding protein)
- NCOR2 (nuclear receptor corepressor 2)
- SLC1A3 (solute carrier family 1 member 3)
- RELA (RELA proto-oncogene, NF-kB subunit)
- CREBBP (CREB binding lysine acetyltransferase)
- LHB (luteinizing hormone subunit beta)
- CDK1 (cyclin dependent kinase 1)
- AXIN2 (axin 2)
- IGF1R (insulin like growth factor 1 receptor)
- AHR (aryl hydrocarbon receptor)
- EP300 (EP300 lysine acetyltransferase)
- RGS18 (regulator of G protein signaling 18)
- NHERF1 (NHERF family PDZ scaffold protein 1)
- KCNA1 (potassium voltage-gated channel subfamily A member 1)
- HDAC2 (histone deacetylase 2)
- JAK1 (Janus kinase 1)
- CAV1 (caveolin 1)
- ARHGEF4 (Rho guanine nucleotide exchange factor 4)
- TSHR (thyroid stimulating hormone receptor)
- EGFR (epidermal growth factor receptor)
- MEN1 (menin 1)
- GNAQ (G protein subunit alpha q)
- GTF2B (general transcription factor IIB)
- GNAS (GNAS complex locus)
- HNF4A (hepatocyte nuclear factor 4 alpha)
- ARNT (aryl hydrocarbon receptor nuclear translocator)
- CREB1 (cAMP responsive element binding protein 1)
- FOS (Fos proto-oncogene, AP-1 transcription factor subunit)
- PPP2CA (protein phosphatase 2 catalytic subunit alpha)
- SMAD1 (SMAD family member 1)
- ADCY2 (adenylate cyclase 2)
- IQGAP1 (IQ motif containing GTPase activating protein 1)
- NR2F1 (nuclear receptor subfamily 2 group F member 1)
- DRD1 (dopamine receptor D1)
- CSNK2A1 (casein kinase 2 alpha 1)
